ribonucleoprotein complex
Xenopus tropicalis, Gene Ontology annotations

A macromolecular complex that contains both RNA and protein molecules.

Identifier: GO:1990904
Synonyms: protein-RNA complex; RNA-protein complex; RNP
Parent terms: is a protein-containing complex
Child terms with annotated genes: spliceosomal complex (121); telomerase holoenzyme complex (8); sno(s)RNA-containing ribonucleoprotein complex (19); small nuclear ribonucleoprotein complex (52); ribonuclease P complex (10); preribosome (74); RNAi effector complex (9); ribosomal subunit (136); signal recognition particle (6); pre-snoRNP complex (1); cytosolic translation preinitiation complex (17); histone pre-mRNA 3'end processing complex (2)
Aspect: cellular component
Further genes annotated only to more specific terms: 392
Evidence codes: IBA biological aspect of ancestor; IEA electronic annotation; ISS sequence or structural similarity

Genes annotated directly (7):
- elavl1 (ELAV like RNA binding protein 1): part of, IEA; ISS
- ilf3 (interleukin enhancer binding factor 3): part of, ISS
- larp7 (La ribonucleoprotein domain family member 7): part of, IEA; ISS
- lsm14a (LSM14A mRNA processing body assembly factor): part of, ISS; IEA
- lsm14b (LSM family member 14B): part of, ISS; IEA
- pabpn1 (poly(A) binding protein, nuclear 1): part of, ISS
- patl2 (protein associated with topoisomerase II homolog 2): part of, ISS

Genes annotated directly: part of, IEA (18):
elavl2, elavl3, elavl4, hnrnpa3, larp6, larp6l, mrps5, mvp, nhp2, rpl7a, rpp14, rpp21, rps2, snrnp35, ssb, ybx1, ybx2, ybx3

Genes annotated directly: part of, IEA; IBA (6):
celf1, celf2, hnrnpu, rbms1, rbms2, rbms3

Genes annotated directly: part of, IBA (30):
- celf3 (CUGBP, Elav-like family member 3)
- celf4 (CUGBP, Elav-like family member 4)
- celf5 (CUGBP Elav-like family member 5)
- ddx17 (DEAD-box helicase 17)
- ddx5 (DEAD-box helicase 5)
- dhx9 (DEAH-box helicase 9)
- eef2 (eukaryotic translation elongation factor 2, gene 1)
- eef2.2 (eukaryotic translation elongation factor 2, gene 2)
- efl1 (elongation factor like GTPase 1)
- esrp1 (epithelial splicing regulatory protein 1)
- grsf1 (G-rich RNA sequence binding factor 1)
- hnrnph1 (heterogeneous nuclear ribonucleoprotein H1)
- hnrnph3 (heterogeneous nuclear ribonucleoprotein H3)
- hnrnpm (heterogeneous nuclear ribonucleoprotein M)
- hnrnpr (heterogeneous nuclear ribonucleoprotein R)
- LOC100490872 (polyadenylate-binding protein 1-B)
- LOC116406722
- myef2 (myelin expression factor 2)
- npm1 (nucleophosmin (nucleolar phosphoprotein B23, numatrin))
- pabpc1 (poly(A) binding protein, cytoplasmic 1)
- pabpc4 (poly(A) binding protein cytoplasmic 4)
- pih1d1 (PIH1 domain containing 1)
- pih1d2 (PIH1 domain containing 2)
- rbm12 (RNA binding motif protein 12)
- rbm12b (RNA binding motif protein 12B gene 1)
- rbm12b.2 (RNA binding motif protein 12B gene 2)
- ro60 (Ro60, Y RNA binding protein)
- secisbp2 (SECIS binding protein 2)
- secisbp2l (SECIS binding protein 2-like)
- syncrip (synaptotagmin binding cytoplasmic RNA interacting protein)
